Organism: Homo sapiens
Source: Harmonizome dataset PFOCR Pathway Figure Associations 2024
Set type: pathway
Association: protein-pathway associations extracted from figures in published literature
Measurement: association by literature curation

Genes (8):
CBX4, PCGF2, ADRM1, MALL, TUBB3, SLC1A1, TUBG1, MAGI1

Gene set: PMC3251560__F8
Class IA PI3Kinase Regulatory Subunit, p85A, Mediates Mast Cell Development through Regulation of Growth and Survival Related Genes (Pathway Figure Optical Character Recognition, )
Study: PMC3251560
Link: https://pfocr.wikipathways.org/figures/PMC3251560__F8.html
